Organism: Gallus gallus
Source: Gene Ontology annotations
Aspect: molecular function
Evidence codes: IEA electronic annotation

Genes annotated directly (1):
- PLTP (phospholipid transfer protein): enables, IEA

Further genes annotated to more specific terms (7):
ATP8B1 DFNA5 OPA1 PLEKHN1 RPE65 SPATA18 STOML2

GO term: phosphatidylglycerol binding
Binding to phosphatidylglycerol.
Identifier: GO:1901611
Parent terms: is a phospholipid binding; is a anion binding
Child terms with annotated genes: cardiolipin binding (7)
